DIENESTROL
Homo sapiens, DGIdb

Targets (7):
- ADRB2 (adrenoceptor beta 2): DTC
- NFE2L2 (NFE2 like bZIP transcription factor 2): DTC
- ALOX15B (arachidonate 15-lipoxygenase type B): DTC
- ESR1 (estrogen receptor 1): agonist; ChEMBL, DTC, TEND, TTD, TdgClinicalTrial
- ALOX15 (arachidonate 15-lipoxygenase): DTC
- CYP3A4 (cytochrome P450 family 3 subfamily A member 4): DTC
- GMNN (geminin DNA replication inhibitor): DTC
